# Cornelia de Lange syndrome 1

Organism: Homo sapiens
Source: Alliance of Genome Resources disease annotations
Evidence codes: IAGP association of genotype and phenotype; IEA electronic annotation

A Cornelia de Lange syndrome characterized by facial dysmorphism, including low anterior hairline, arched eyebrows, synophrys, anteverted nares, maxillary prognathism, long philtrum, thin lips, and 'carp' mouth, in association with prenatal and postnatal growth retardation, impaired intellectual development, and, in many cases, upper limb anomalies that has material basis in heterozygous mutation in the NIPBL gene, which encodes a component of the cohesin complex, on chromosome 5p13.

Associated genes (1):
- NIPBL (NIPBL cohesin loading factor): implicated via orthology, IEA based on Nipbl (Mmu) | implicated, IAGP

Identifier: DOID:0080505
Synonyms: CDLS1
Parent terms: is a autosomal dominant disease; is a Cornelia de Lange syndrome
